Nr4a1 (nuclear receptor subfamily 4, group A, member 1) (part 4 of 4)
Mus musculus, TFLink, small- and large-scale evidence

Targets, continued:
Trim35, Eed, Gpr22, Dnaaf10, Wfdc1, Xkr5, Chd1l, Zfp661, Lrrtm3, Coq6, Dhodh, Xrcc4, Zfp119a, Sumo2, Lrrc3, Trem2, Plin3, Fgfr4, Klf4, Gcnt4, Cbln2, Elof1, Bmp7, Usp20, Cdk7,
Hnrnpm, Nfkbib, Chic2, Dok4, Akap10, Rida, Lysmd1, Fbxw19, Cidea, Nf2, Lrrc71, Fosl2, Fbxl21, Mtrf1l, Cntrl, BC024978, Akap12, Gria4, Krt36, Mtx1, Ccdc93, Bub1b, Asb13, Dll3, Rbm12b2,
Idh2, Kcnc1, Vtn, Serbp1, Ggps1, Atxn2l, Ehbp1, Vipas39, Plcb2, Pepd, Col24a1, Mapkap1, Bud31, Kcnq3, Ms4a13, Gusb, Disp1, Tmem69, Vma21, Rps6kb2, Spats2, Nckap1l, Disc1, Cox5b-ps, Nav1,
Fastk, Scn1a, Mamstr, Zfp583, Rps7, Tmem239, Cbfa2t3, Steap1, Unkl, Noxred1, Lins1, Ergic2, Tsen34, Mctp2, Dync2h1, Ttc13, Gpt2, Ext2, Actbl2, Gm13283, Dnai7, Timp2, Exoc6b, Hnrnph3, Tmtc2,
Clp1, Btf3, S100a6, Phf7, Hibadh, Rem2, Pgap6, Wbp11, Ppif, Ikzf3, Atad3a, Stpg2, Pdpr, Tshz1, Trio, Pigc, Vps50, Acat3, Mmp15, Mepce, Nars1, Klf13, Rspo1, Adh7, Ang,
Nfib, Tnfrsf26, Pnma2, Ppfia4, Smad1, St3gal1, Prdm1, Mocs1, Atxn10, Mesp1, Eif3m, Fndc10, Mrtfa, Gatc, Fam162a, Urgcp, Tcf19, Scrib, Itgb1, Morf4l2, Cep131, Cldn9, Zcchc7, Bnipl, Ppil4,
Acot10, Deptor, Pmm2, Rprd1a, Pls1, Adcy7, Per3, Ninj2, Amhr2, Zfat, Zfp1, Tesk1, Cldn4, Gm20390, Krtap19-3, Lpar5, Mapkapk5, Fmo9, Prrg2, Dmxl1, Slc19a1, Asns, Pex11a, Zfp750, Pou4f2,
Spout1, Dnajc10, Dnal1, Hmx2, Lpin1, Nsg2, Hoxb1, Lhfpl3, Nek7, Med27, Lynx1, H2-M3, Lif, S100a2, Tpsab1, Hnrnpu, Il2rg, Pja1, Mon1b, Tcp11, AA474408, Mroh2a, Gpr156, Slc68a1, Apoc1,
Btbd9, Ypel2, Eef1e1, Arsg, Tatdn1, Usp4, Smyd2, Loxl1, BC034090, Kndc1, Eva1c, Pawr, Ttc8, Pira13, Lyg1, Top1, Esyt2, Arhgap39, Ubl7, Ereg, Defb26, Sem1, Ankra2, Irag2, Pbld1,
Rab23, Poc1a, Hyls1, Eml5, Aars1, Tmem127, Lars1, Pigx, Or6d12, Rpl37a, Rbm39, Mbd5, Naa80, Mtpap, Uba7, Cebpz, Wdr41, Nme9, Pbx2, Yipf6, Tnpo1, Traf6, Shcbp1, St8sia6, Nme7,
Cdh4, Itm2a, Fam221a, Stx8, Hcfc1, Rnaset2b, Otud1, Zfp623, Cebpe, Camkk2, Lypd8l, Flt3l, Timm23, Zfpm1, Uqcr11, Saxo6, Cacng3, Cotl1, Snai1, Obsl1, Haus2, Pdia2, Tex264, Myh7, Npas4,
Abhd16b, Lrrc10b, Cnot3, Hsd11b1, Scgb2b2, Lama3, Rft1, Pram1, Kcnip4, Zfp872, Sned1, Icam4, Bag5, 2210418O10Rik, Ss18, Asgr1, Gsg1l, Tmem89, Vgll4, Cysltr1, Hsd17b11, Htra4, Cnih4, Cd38, Fmr1,
Tmed1, Dsp, Ncald, Smurf1, Zfp800, Alkal2, Mthfd2l, Cyp4f18, Zfp46, Pkp2, Zfp334, Zfand6, Zc3h10, Npr1, Pip4k2b, Gm21976, Spdef, Zfp91, Slc25a35, Arl14ep, Riok3, Gpr17, Slc4a7, Echs1, Rigi,
Kat6b, Stx7, Rab3il1, Hipk4, Enkd1, Dnaaf1, Rac3, Lmbrd1, Sec31a, Fastkd2, Usp18, Aff1, Krt10, Aspa, Sfi1, Ift80, Akr1a1, Zmat2, Dcdc2b, Acap1, Skp2, Nags, Hoxd10, Dnttip1, Sack1g,
C2cd4a, Gtf2ird2, Ccdc180, H2ac15, Cd163, Phtf1, Syce2, Dmwd, Slc5a10, Rnf32, Ercc6l, Tmem219, Slc13a2, Tmem212, Mest, Mtmr3, Trip11, Cntnap4, Hcfc2, Fcgr2b, Zranb2, Erp44, Ttll11, Patl1, Kbtbd6,
Chat, Tcf4, Elp5, Aggf1, Cmip, Barhl1, Dnaja4, Asl, Far1, Steap3, Ccdc163, Csnk2b, Anks3, Or4d10b, Abcg3, Plcl1, Tlr5, Fstl5, Zfp607a, Ctsz, Cdk19, Cenpk, Tpi1, Akr7a5, Atp5mc1,
Fam229b, Tomm20l, Col20a1, Fktn, Scaf4, Myo15a, Iftap, Aqp8, Dtx1, Magi3, Yap1, Coq10b, Cep68, Fst, Fasl, Stxbp1, Galnt9, Pigh, Ino80e, Tlk2, Stxbp5, Prss44, Fnbp1l, Lrrc4b, Rab12,
Prrc2b, Ldah, Trmt13, Sirt6, Nudt21, Frmpd4, Pwwp2a, Fbxo4, Fcrla, Nat8f4, Tas2r139, Mxra8, Rbx1, Otub2, Hdac7, 1700029H14Rik, Adamts20, Rnase6, Cd55b, Adam5, Lrrc8d, Slc48a1, Man1a2, Actl6a, Msh3,
Tmem192, Hspa5, Scn9a, Ube2f, Snrnp40, Pex3, Zbtb18, Cxcl14, Mybl2, Zfp74, Gemin5, Sh3kbp1, Ecsit, Klk1b11, Whrn, Mocs3, Vsig10l, Cep78, Abcg4, Zfp799, Cox18, Kansl1, Nek3, Dnajc12, Adgrl1,
Ecd, Ugcg, Mre11a, Ppp1r10, Cacna1a, Cdca7l, Tbrg4, Mtres1, Ythdc1, Dctpp1, Dync1i1, Smim26, Map4k1, Cnga2, Inpp4a, Pf4, Map3k1, Med14, Snx16, Foxr1, Hoga1, Krt73, Galnt17, Rbmxl1, Slc25a40,
Polr1b, Psmd13, Smim3, Csde1, Nxf1, Atp9b, Efna1, Gna11, St6galnac3, Cpa5, Tll2, Mcrip2, Eomes, Zfyve27, Hpcal4, Il22ra1, S1pr2, Sgsm1, Oas2, Camk2n2, Mlec, Ido1, Syn3, Rab9, Dynlt1,
Tmpo, Gab2, Sgms1, Msmo1, Ttc1, Nlrp1a, Ankrd61, Mindy1, Rrp1, Fxyd5, Tmem67, Socs6, Hacd4, Nptn, Mrpl58, Unk, Cit, Zfp94, Cblc, Slc49a3, Kifap3, Txndc12, Mycn, Ppp2ca, Cyb5d1,
Myo1f, Nobox, Dnali1, Tsacc, Or11m3, Nudt17, Crybg1, Phf8, Otulinl, St6gal1, Usp27x, Kcnk2, Slc6a20a, Klhl29, Zfp865, Etfrf1, Stk35, Tmem255b, Rassf6, Clns1a, Crip1, Slc5a1, Cacfd1, Ctnnd1, Smarcb1,
Rps25, Pla2g15, Vps52, Ptgfrn, Lxn, Wdr31, Rdh7, Itpr3, Abca8b, Nelfcd, Neurl1b, Dvl1, Trip10, Tsku, Ap3s1, Tdg, Gm29094, Tlk1, Slc9a1, Or10ak16, Tmprss6, Gm20532, Fam241a, Efhd1, Mitf,
Prkca, Drgx, Ihh, Tnfrsf11a, Cystm1, Spaca9, Tbce, Nucb2, Dlgap2, B4galt6, Nefl, Mecr, Prkar1b, Ifna16, Tcaf1, Xrn2, Srp68, Rfxank, Nrxn2, Ubap1, Trmt5, Nudt3, Shisal1, Fyco1, Porcn,
Tpm2, Fitm2, Lcmt2, Slc20a1, Antxr2, Sh2b2, Polr2g, Pck1, Pagr1b, Ikbkb, Zbtb4, Zfp457, Usp39, Tm9sf2, Sephs2, Slc25a15, Map3k3, Dbnl, Ptdss1, Ptgs1, Senp5, Gpatch2l, Cdon, Ttpal, Elac1,
Tarm1, Nhp2, Rbbp6, Pde4c, Gins2, Ric3, Tmem41b, Il11ra1, Srrm2, Ccp110, Dlx2, Galnt11, Kansl2, Cpne7, Phf20l1, Pdgfrl, Dhx37, Abcc2, Tcl1b4, Nelfb, Asphd2, Arl8b, Axl, Cyp2a12, Brca1,
Glra4, Col1a1, Tsr1, Mcm6, Dek, Mfsd12, Ccdc87, Glp2r, Foxp4, Alox12e, Usp15, Elapor2, Ddx42, Vars2, Cfap77, Med25, Duoxa1, Aldh5a1, Tfip11, Dr1, Rad54l2, Mfhas1, Dnajc2, Tbl1xr1, Bace1,
Jrk, Pudp, Cds1, Wdr35, Mrpl17, Nsf, Dhfr, Trav3-1, Rhot1, Nit2, Exoc4, Abraxas1, Napg, Cdk20, Ankrd13d, Lnx2, Mrpl1, Copg1, D17H6S53E, Gm28043, Ddx47, Anapc2, Tm9sf5, Tmem237, Pofut1,
Prr33, Inppl1, Kank3, Swsap1, Ppp2r3a, Spon2, Cep57, Hnrnpd, Decr2, Taf12, Snrpa1, Cdh15, Prmt7, Ube2k, Pabpc1l, Spast, Tnfrsf8, Podn, Gm28038, Zfp748, Mettl28, Mnt, 4933415A04Rik, Birc6, Cyp2j11,
Krt86, Llgl2, Impact, H2-Aa, Tead3, Col6a4, Rtp4, Zfr, Ufl1, M1ap, Zfp770, Pctp, Ccdc184, Sergef, Virma, Clip3, Gpx6, Sars1, Rbpj, Gpr4, Clec4a3, Ssbp1, Sufu, Hnrnpa2b1, Snx30,
Uqcr10, U90926, Tbxa2r, Dtl, Mov10l1, Nit1, Lim2, Spag9, Coq3, Alox8, Socs2, Banf1, Arid2, Dleu7, Nalf2, Fpgs, Hrob, Adprh, Pdzk1ip1, Trim47, Phf3, Hdgfl3, Arap2, Ndufb7, Strip2,
Lrr1, Or10c1, Atxn1l, Tcp1, Mlf1, Krt12, Or9s27, Appbp2, Ccr6, Fahd2a, Afap1l2, Bcl3, Bpifa2, Aqp7, B3galt2, Spred2, Pex13, Adamts10, Tenm4, Wdfy4, Dync1li1, St6galnac2, Mrpl49, Septin10, Tbc1d16,
Rnd1, Cul7, Foxa3, Arid1b, Doc2a, Pianp, Cc2d1a, Prok1, Tbx5, Ints3, Rps6ka4, Enpp1, Rnf44, Adamts6, Fbxo25, Scrt2, Nrg4, Tnni1, Plek2, Csf2rb2, D1Pas1, Gpsm1, Kbtbd8, Zfp688, Nemf,
Ddx24, She, Zbtb16, Tmem19, Cav3, E030030I06Rik, Ggact, Arhgap11a, Slc25a38, Camsap1, Kcnc3, Sap30, Ogfod2, Hc, Zfp949, Coch, Srp19, Tbx19, Rnf11, Cd46, Jag1, BC016579, Rps21, Ddx31, Bbx,
Pfdn1, Sdhaf2, Nudt13, Nr3c2, Ptgdr2, Sp140l2, Dazap1, Vwa7, Plcb1, Syngr4, Pkn3, Khsrp, Ces1f, Zfp579, Bpifb5, Dmxl2, Dnajc19, Paqr5, Eif2ak1, Tcl1b5, Ccnyl1, Pierce2, H2-T24, A3galt2, Fbxo31,
Tlcd3a, Barhl2, Vezf1, Or6c212, Tmed4, Pdlim7, Noa1, Qtgal, Ascc3, Prkab1, Scand1, Lsm3, Grcc10, Pigt, Nob1, Aicda, Aimp1, Rnf8, Neurod2, Zhx2, Tmem154, Lsm1, Eif2b3, Tefm, Skil,
Lactb, Gltd3, Cyp2d10, Fabp3, Slf2, Zfp142, Fabp4, Glmp, Hnrnpr, Snai3, Ccar1, Ptprn2, Ccnh, Crb3, Ehmt2, Ugt1a10, Phf23, Sys1, Dbh, Haus3, Zar1, Lin7b, Csf3r, Azin2, Ctps2,
Ffar4, Tmem144, Kcnip1, Fance, Dph1, Ano6, Atxn3, Rapgef3, Sulf1, Cdh9, Zfp574, Nppb, Ackr5, Ms4a4c, Rad18, Fam53c, Samhd1, Cpox, Sag, Ckb, Phc2, Steap4, Nacc1, Tent5b, Usb1,
Poglut1, Ppp4r3b, Agpat5, Slx9, Micu2, Trim41, Sertm1, Ctse, Syngr2, Gm2a, Large2, Prpf18, Ggcx, Slc2a12, Pappa, Ddx46, Rffl, N4bp2l1, Otud4, Cap1, Spaca6, Gmppa, Cnksr1, Cdan1, Ddx27,
Nagpa, Actg1, Cdh8, Ssrp1, Gphr, Tubgcp5, Tph1, Prss42, Tubgcp4, Cmtm6, Ist1, Ptprj, Zbtb7b, Mtnap1, Atxn7l2, Mettl18, Kcnj2, Tbp, Krt222, Macrod2, Ibtk, Adgrf2, Ttc33, Mafg, Agpat4,
Lep, Stk38l, Gtf3c5, Ssh3, Aff4, Stub1, Stard4, Elp3, Cnppd1, Ifnlr1, Klf3, Pld1, Tigit, Ppp6c, Slc18a1, Yju2b, Pik3cg, Rnf212, Mapk6, Hexim2, Prmt8, Pgr, Tubgcp3, Rccd1, Mettl23,
H2bc22, Mrpl37, Polr1c, Gm8237, Sars2, Pcdhgb5, Ascl4, Ikzf4, Iffo1, Csmd2, Fam216b, Ugdh, Ltbp4, Pdha1, Sbf1, Mpnd, Zbtb32, Mef2d, Fgd6, Nqo2, Nopchap1, Gabrb1, Elavl1, Hoxb8, Anapc7,
Gm10842, Dda1, Snrnp25, Prr12, Ing1, Or13c7b, Haus1, Ttll10, Nipsnap2, Kcp, Acadvl, Dap, Cyb5rl, Abcd4, Pdyn, Yipf1, Mysm1, Irf4, Ercc8, Ercc3, Ccr7, Vwa2, Ppp1r2, Slc37a4, Gpr152,
Sdf2l1, Cnr2, Kif12, Spcs3, Hoxb6, Uqcrfs1, Nub1, Spats2l, Usp48, Hspa1a, Ldaf1, Erp27, Hectd2, Eif4a1, Cd44, Rab1a, Cd109, Tmem139, Mydgf, Etv1, Slc38a6, Gata3, Mpg, Dzank1, Slc7a8,
Tex10, Hhipl2, Glrx, Calcoco1, Thnsl1, Snrpe, Fam161b, Chtop, Pde10a, Klhl14, L1cam, Rab11fip3, Gm26965, Slc8a3, 4930522L14Rik, Ceacam15, Insr, Ptchd1, Mx1, Stk4, B4gat1, Plk3, Zfp764l1, Hexa, Vcp,
Mrps21, Capn10, Mbnl2, Ganab, Clip2, Gm27021, Khdrbs3, Mylk, Kiaa0100, Ubxn2a, Mboat7, Rnf186, Cerk, Slco3a1, Cdc7, Ptpa, Ska3, Retsat, Rbm11, Nsfl1c, Plpp4, Tmem129, Il17a, Or13c7c, Zfp24,
Sord, Nf1, Sprr1a, Riiad1, Or2z2, Nab1, Ddb2, Pkig, Zfp2, Dlk1, Cimip3, Cdh7, Clstn1, Gnaq, Phf12, Pthlh, Nin, Hikeshi, Ccnf, Dnmt3l, Snrpf, Caln1, Mbnl1, Uxs1, Ncbp3,
Or8s8, Rarb, Exoc1l, Catspere2, Gmpr2, Tcf23, Synpr, Rheb, Pelo, Etaa1, Ergic1, Taf5, Zfp566, Ppp3ca, Hp1bp3, Grb14, Synj1, Rex1bd, Colq, Ccser1, Ttc9c, Ndufa12, Bzw2, Tmem170b, Prss36,
Ifrd1, Dhrs13, Crppa, Bora, Cyp2u1, Bbs4, Pcgf1, Daglb, Parva, Atp5mg, Pla2g4c, Dlg3, Ccdc8, Ctdspl, Slc1a1, Or13j1, Ss18l1, Lrrn4cl, Srsf9, Oard1, Tmem35b, Tha1, Zfp458, Sptlc1, Filip1l,
Ifi44l, Larp1, Tmc6, Tmem242, Galnt14, Slc36a3, Fhod1, Dnajc5g, Ptcd2, Hgf, Slco2b1, Inpp5b, Kif20a, Scpppq1, Ndufaf8, Sstr1, Nxph3, Gfer, Vdac1, Mmp23, Ndufa3, Gm21985, Acaa1b, Bcl11a, Ptprc,
Nup85, Cc2d2a, Chrm2, Dbn1, Atp6v1e1, Or8k30, Atraid, Dll1, Hepacam2, Tspo2, Mlxipl, Spp1, Or4d1, Grifin, Dusp10, Rps26, Ctsh, Eif3b, Ptgdr, Maskbp3, Cnih3, Tacc3, Casc3, Stn1, Maml2,
Bmp2, Parvg, Ubqln4, Ascc2, BC025920, Clip1, Fbxo46, Fgf1, Ik, Or6ae1, Card19, Adcy1, Kiss1, St8sia1, Exosc8, Kcna6, Egf, Psd2, Lgals9, Brinp3, Lrrc28, Pask, Panx2, Txndc15, Ndfip1,
Slc25a28, Tfg, Creb3, Gart, Xlr3b, Polk, Dnajc6, Ints9, Qser1, Gemin2, Trp53inp1, Ube2v2, Polr3f, Mtf1, Fcer1g, Timcc, Smg6, Lekr1, Ntan1, Sgcg, Tbc1d9b, Ninl, Ciao1, Fam20b, Lamtor4,
Gm28305, Ccdc162, Pcnt, Ribc1, Smyd5, Calhm5, Tulp3, Fam3a, Folr1, Tmub2, Dscaml1, Adam19, Tfap4, Zfp119b, Dok2, 1600014C23Rik, Rxrb, Arhgap28, Tasor, Cchcr1, Tor1aip1, Kat14, Gpr37, Sp6, Mrpl53,
Acat1, Tcf12, Lyrm2, Elavl2, Zfp708, Pdxdc1, Aspscr1, Irx4, Prdx2, Siva1, Srsf10, Tesmin, Kat8, Snx17, Matr3, Arpp19, Laptm4a, Tex9, Atp5f1e, Spata31e2, Ethe1, Hpgds, Vps26c, Mrpl27, Smc2,
6430550D23Rik, Dennd4b, Krt33b, Lyar, Gadd45g, Eeig2, Pwp2, Ttc32, Cyp2r1, Dnaja2, Pcx, Mllt6, Gatb, Rpe, Esco1, Sec14l5, Zfp474, Atg4c, Kdm4c, Crbn, H2ac13, Sbno2, Eeig1, Zcwpw1, Atxn7l3b,
Tedc1, Spin1, Slc11a2, Rab26, Trub1, Mdfic, Nup50, Dcstamp, Ogfrl1, Cd5, Mad2l1, Igf2r, Cfap36, Mak, Armc6, Gtf2a2, Cyp2c23, H2-T3, Nbeal2, Ydjc, Zfp108, Krabd3, Rnf39, Exosc1, Btbd3,
Mpv17l, Cops6, Fxr1, Lrrc34, Mtmr1, Adam8, Mars1, Ppp1r1a, Flrt3, Zfp335, Arl6ip4, Chd8, Them6, Lmo3, Klhl20, H2bc18, 5730596B20Rik, Cdc34b, Scrn1, Plekhj1, Trpa1, Mgll, Smbd1, Atp5f1d, Gm9945,
Carinh, Nrarp, Stard10, Ranbp3, Kctd11, Map3k14, Mrpl36, Stpg3, Ankk1, Cenpx, Brsk1, Zbtb45, Gpr183, Slit3, Taf11, Gltp, Nos1ap, Slc7a2, Nrxn3, Dand5, Slc72a1, Ints14, Pfkfb2, Snx8, Tnip2,
Apoc3, Plekhb2, Pigk, Med4, Slc35b3, Gsg1, Hmgn3, Dact2, Gnao1, Cyp2a4, Cdk5rap2, Cep128, Adora1, Bcl7c, Adprm, Cog5, Vps37b, Gtf2i, Homer3, Isyna1, Hunk, Get3, Slc9a2, Imp4, Lix1l,
Scyl3, Arf6, Irf6, Ggta1, Lnpep, Hspd1, Serpine1, Cimap2, Psmd12, Meig1, Ctso, Scgn, Armcx3, Immp2l, Trem1, Klhl31, Bbs1, Capn5, Mcmbp, Mrpl28, Smg5, Snx15, Hmces, Rpl5, Dzip3,
Ism2, Psip1, Cd300lg, Pcdh19, Cst3, Taf4b, Rfc2, Gar1, Adamts8, Nsmce2, Tomm22, Nat8f1, Spatc1l, 4930553M12Rik, Zfp120, Dna2, Jmjd4, Ppfibp1, Xpo6, Clk1, Alg2, Ark2n, Dbf4, Ankrd46, Padi3,
1700067P10Rik, Zwint, Trappc2l, Prpf39, Ifnb1, Pitx1, Myo3b, Plin4, Ndufaf1, Ptchd4, Angpt4, Lage3, Actn3, Slc25a23, Sf3b1, Bckdk, Ncan, Iqsec1, Csf1, Blmh, Ep400, Mtrr, Dcst1, Cep43, Dlgap5,
Kcnmb3, Cpne1, Zfp407, Tdrd1, Ndufs4, Ndufb6, Pstpip1, Sirpa, Thap12, Hfe, Hoxb4, Gimd1, Srebf1, Eif2b1, Tle6, Rasal2, Wipf2, Cytl1, Zc3h13, Slc44a5, Gpx7, Ighg2b, Nol3, Chi3l1, Clk2,
Synrg, Ppp2r5b, Icam5, Umps, Mrpl2, Alox5ap, Bhlhe40, Gipc3, Susd5, Ctc1, Siglech, Wnt8b, Col18a1, Begain, Prss55, Kyat3, Ranbp2, Tcaim, Spata13, Bclaf1, Ears2, Actc1, Rell1, Rpl18a, Gpat2,
Nt5c1a, Tigd2, Gkn2, Zkscan5, Ipo13, Ankrd35, Trim58, Etl4, Mat2b, Wdr19, Rer1, Lgmn, Ndnf, Galnt6, Trap1, Lrriq3, Sult2a7, Galr3, Zfp637, Itgb3bp, Palmd, Cntrob, Arih1, Sbds, Slc10a7,
Wwp2, Lgals1, Ube2r2, Clec16a, Ikbkg, Rabl3, Tmem256, Traf2, Gss, Gbp7, Drc2, Vpreb3, Osbpl5, Mef2c, Nell2, Prss38, Csnk1a1, Mipep, 4933406P04Rik, Gkn1, Kirrel2, Asap1, Topors, Prdm9, Ptcd3,
Grhl3, Pam16, Tmem120a, Rps13, Akap11, Gm5089, Lrtm2, Elp4, Pgam1, Prpf3, Prr5, Rsrc1, Olfm1, Frs2, Srsf4, Rpl10a, Gucd1, Uevld, Ccm2, Acacb, Lrrc23, Sycp2, Cdc6, Iqgap3, Tbc1d4,
Dedd, Mettl16, Rchy1, Sntb1, Ubox5, Cdh10, Mul1, Nanos1, Slc25a51, Nop53, Micall1, Srgap2, Foxe1, Slc6a21, 2410137M14Rik, Ndufs1, Lsm14a, Ldhc, Tbk1, Insm1, Gpank1, Bacc1, Klc2, Etnk1, Ncs1,
Thrb, Smim13, Naa38, Sort1, Lsm7, Svep1, Exoc1, Tmbim6, Oxt, Sel1l, Bpnt2, Aaas, E2f3, S100a4, Rce1, Tbcb, Slc25a11, Agfg1, Usp8, Sox13, Rec8, Vps26a, Ulk3, Ammecr1, Gpr55,
Adhfe1, Wdr45, Mixl1, Apol8, Plppr3, Mia3, Gprc5b, Pinlyp, Rab35, Nectin3, Ndufa1, Tmem53, Anapc16, Gm5150, Pla2g4e, Armc5, Brpf1, Dnase1l1, Large1, Pde3b, Rab3gap2, Gnmt, Tmem191, Sbk1, Bcl2l1,
Sh3bgrl, Dmrta1, Aprt, Zfp354b, Pdhb, Slc35c1, Arid1a, Ppip5k2, Cdkn2c, Clec2d, Col4a4, Gle1, Nudcd3, Skor2, Herpud2, Gdpd4, Higd1b, Mrpl48, Zfp324, Cyp51, Plcg1, Haao, Glrx3, Hoxb3, Samd13,
Tmub1, Catsper1, Hoxd13, Serpina3f, Foxo3, Myrf, Cert1, Tst, Sqstm1, Gabra5, Szt2, Plcxd1, Antkmt, Ptgr2, Map7d1, Rab21, Rere, Gatd3a, Inafm1, Drd2, Fkbp5, Il17rd, Nupr2, Klk13, Amdhd1,
Ccdc149, Ap2b1, Tlx3, Atp6v0a2, Tnks, Dhx32, Rpl29, Msi1, Klhdc1, Fndc3c1, Wwp1, Dgke, Spmap2, Snapc5, Zfp790, Prr3, Rnf144a, Guca1a, Clec4e, Atpaf1, Nsmf, F11, Ankrd54, Gm21974, Sipa1,
Tmem38b, Mtus1, Tacstd2, Glra1, Golph3l, Pigf, Tbx2, Septin8, Slc7a5, Ccnd2, Pdhx, Serpinb9d, Utp6, Prkcz, Ccdc148, Rims4, Dusp2, Lsm6, Isx, Dctn5, Gpr39, H2az2, Emc3, A030005K14Rik, Etv4,
Gm9925, Loxhd1, Matn3, Lhx1, Slc5a4b, Amph, Wnk2, Zfp810, Aldoart2, Brsk2, Ccdc92, Zmat5, Itpripl2, Arrdc3, Rin1, Dnajc5b, Igf2, Jph3, Cnot9, Etnk2, Atp2b1, Pcyt1b, Ebag9, Spata17, Rara,
Ipo7, Zbtb37, Cars1, Hoxa7, Acaa1a, Sidt2, Camkmt, Arhgap31, Tmx2, Cand2, Haus6, Qtman, Prss45, Cd300lb, Ccl27a, Lrrcc1, Dtd1, Rab32, Hspa9, Sox9, Epn1, Sco1, Ppfia3, Rnf6, Phykpl,
Kdm4d, Il25, Trp53, Cebpa, Tfap2c, Cacna2d2, Zfp473, Spdya, Sipa1l1, Tmprss5, Polr2b, Ctsk, Txndc17, Gys2, Ccdc13, Srek1ip1, Fam120c, Psapl1, Fbxw17, Pkib, Cyp2a5, Tob2, Ndst3, Nkapl, Stk26,
Gstz1, Cpt2, Vamp8, Dnlz, Evc2, Eny2, Sike1, Nrdc, Arg2, Ywhaz, Ublcp1, Esr2, Wdr70, Gal3st1, Lrrc49, Ncor2, Hipk2, Ercc1, Ankrd9, Rab4a, Unc13a, Ccdc191, Lztfl1, Neurl3, Myh10,
Egfr, Cep295, Slc10a4-ps, Cltb, Cox7b, Serpinb6a, Rbmxl2, Gsdmd, Skor1, Cpn2, Nmt1, Mbp, Smpd2, Gm10750, Pou6f2, Dhx34, Gm11541, Arhgef18, Gm20431, Ephx2, Eng, Rtl5, Tmprss3, Ccdc43, Clcn4,
Robo3, Zbtb17, Lox, Rnf139, Ankrd17, Amigo1, Bhmt, Smad6, 4933427D06Rik, Rad52, Oas1d, H2-K1, Phldb2, Faf2, Psma8, Sema3d, Kif26b, Mei1, Gpn2, Klhdc7b, Epb41l5, Csta3, Inpp1, Palm, Gmeb2,
Eci2, Chmp2b, Clec18a, Brwd1, Spag8, Eno3, Atp5f1c, Vps51, Zdhhc17, Erv3, Gm3248, Sppl2c, Tmbim1, Paxbp1, Napa, Marveld1, Actrt2, Rbck1, Trpm1, Zcchc10, Atp13a4, Fut1, Alpl, B4galt3, Sms,
Adra1d, Smc1a, Rbm33, Bscl2, Fis1, Tfcp2l1, Niban1, Hgsnat, Cyp46a1, Naaa, Eif1b, Snapc1, Asb8, Col5a1, Kcnq1, Hps3, Cdc26, Boll, Fbxo27, Scgb2b26, Rtn4r, Rnft1, Rabep1, Plppr1, Ndufa5,
Spaca7, Spsb4, Arrdc2, Raet1e, Vipr2, Prr35, Pick1, Slc1a3, Plpbp, Ttll6, Kif1a, Rab5b, Arf3, Mpv17l2, Acap3, Ppp1r37, Syt16, Mb, Cyp11b1, Dtnb, Shox2, Tmod1, Rpp21, Spata32, Hip1r,
Hras, Adra1a, Smc5, Tmem185b, Mdga2, Ca7, Glis3, Slc17a8, Axin1, Ccnd3, Srcin1, Arhgap32, Fem1c, Rimkla, Mfsd11, Mms22l, Gdap2, Btbd1, St13, Dnmt3b, Pxdc1, Slc5a6, Lsmem1, Oxct1, Zfp146,
Slc35a3, Bcor, Duxf3, Scamp3, Foxl2, Serpinb9, Prickle1, Arl6ip1, Ermardl1, Fam133b, Arel1, Rabep2, Lmo2, Tom1, Slc23a3, Atn1, Entpd3, Ube2b, Ahcyl2, Phf24, Polr1d, Epb41l2, Scnn1g, Upk1b, Casp6,
Peli3, Psd, Zmynd12, Gpc2, Trim26, Slc25a53, Vdac3, Gtf2ird1, Vstm2a, Nubp1, Actr6, Kdelr1, Tnpo2, Ovca2, Lrfn4, D130052B06Rik, Rab13, Nufip2, Mymx, Pate1, Fbxl22, Pnldc1, Rufy3, Atg10, Mfsd8,
Pkd1l1, Fam13a, Aktip, Nol6, Snrpc, Sgpp2, Ppm1b, Ddb1, Wfdc13, Crygc, Ids, Odf1, Gprin3, Tmem72, Foxred1, Zfp808, Prn, Cdkn1b, Tmem196, Itpkb, Gtf2e2, Ccl1, Pdia3, Cobll1, Notch1,
Irgq, Coq8a, Oplah, Slc22a13, Chst12, Zc3h6, Ecel1, Grep1, Bri3, Fbxo34, Dennd2a, Perp, Nuggc, Ppbp, Aipl1, Erich6b, Trim54, Dmap1, Dcun1d3, Gm9955, Zup1, Gm12253, Arrb1, Gps2, Aifm3,
Polr3e, Sbk2, Prep, Gm10135, Telo2, Stau1, Senp6, Top2b, Lzic, Eif1a, Zc3h12a, Pnmt, Xkr8, Pabpc5, H2ac18, Eri2, Mrps35, Galnt4, Zfp786, Rps11, Tmem220, Cinp, Map1a, Hoxa4, Gpc1,
Irx3, Ctu2, Gjb6, Tex15, Dedd2, Ctbp1, Taf8, Sorcs1, Afmid, Nsun7, Ebf2, Gm26620, Zfp467, Usp47, Mtmr12, Mms19, Dot1l, Rb1, Sox6, Trgv2, Akap7, Tbck, Dmac2l, Ubxn10, Mix23,
Aldh1a3, Arfrp1, Krtap6-2, Mfap3l, Cdc37l1, Pvr, Ubr5, Swt1, Ubald1, Zfp811, Ccdc121rt3, Ndufb3, Hspb6, 1700064H15Rik, Mgat4d, Spef2, Cfl2, Oxnad1, Ppil6, Pebp1, Rac2, Cilk1, Gtpbp4, Gm29609, Adcy3,
Cdk14, Spata6l, Cfap97d1, 2010109A12Rik, Abhd14a, Jak1, Gfus, Abt1, Golm1, Rbms3, Sypl2, Enpp4, Trim6, Poldip2, Tmem59l, Lgi2, Ptpn18, Tmem178b, Cdh24, Rad50, Pxk, Ndufa8, Hvcn1, AA986860, Zfp449,
Zic4, Mindy3, Pign, Fcf1, Ift172, Chmp7, Cpd, Chmp3, Rsrp1, Man1a, Commd3, Uvrag, Usp38, Slc67a2, Dcaf10, Rbm43, Susd1, Hsf2bp, Basp1, Cmpk1, Ppt1, Shank3, Cln3, Unc119, Fgd2,
Wdhd1, Mfap2, Dctn1, Setd2, Aig1, Medag, Mamdc4, Rtn4, Haus4, Cnr1, Adar, Chst15, Ceacam2, Ten1, Prdm16, Elk3, Rcsd1, Mospd1, Pfdn5, Hoxa2, Dop1a, Hexd, Arl1, Rassf5, Slc22a12,
Tgm3, Trim45, Polr2c, Impa1, Creb3l2, Cd48, Cadm3, Mboat1, Akr1cl, Naprt, Mad1l1, H1f4, Ptpn13, Prss40, Rnf216, S100pbp, Hk2, Cdc16, Panx1, Hoxa1, Paqr7, Cyp1a1, Vwa1, Dclre1b, Manbal,
Atp2c2, Thoc1, Ptdss2, Atp11b, Plekha5, Kansl1l, Slc13a3, Cry2, Son, Lnpk, Dus4l, Heca, Pum3, Inpp5f, Selplg, Samd14, Tmem62, Cnot11, Slc25a20, Kdelr3, Vrk3, Hmox1, Tmem203, Myh6, 6330409D20Rik,
Cabyr, Serpinf2, Polr2d, E2f6, Igfbp3, D130043K22Rik, Celf5, Slc23a4, Prmt3, Spock3, Frrs1l, Larp4, Tmem204, Tdrd12, Syt7, Cdk15, Tbx21, Cmtm1, Ca11, Anapc5, Abr, Myom2, Tnfrsf12a, Sfxn4, Asap2,
Ifi47, Bst2, Nemp1, Bcas2, Anxa2, Wdr44, Ube2e2, Impdh2, Timp4, Ube2d2a, Alpk3, Litaf, Thoc6, Scube2, Necab3, Pdcl3, Mindy2, Arhgdia, Col14a1, Cercam, Lrrc4, Pdia6, Rbm42, Cxcl10, Gm9996,
Rangap1, Fam135a, Gm28778, Slc7a6, Iqcg, Esr1, Stmn2, Aimp2, Scyl1, Umodl1, Alg9, Slc49a4, Cox7a2l, Pglyrp1, Xrra1, Cryzl1, Eml4, Cav1, Farsb, Neb, Tmem45a, Slc25a29, Crot, Utp4, Yif1b,
Nyap1, Fkbp1a, Cmbl, Dnttip2, Gpam, Uap1, Usp12, Pomc, Yipf2, Dipk1a, Furin, Cuedc2, Coxfa4, Nucb1, Cxxc1, Vmp1, Cimip2c, Gtsf1, Ndst1, Paqr9, Resf1, Pmvk, Tmem81, Slc35a4, Tspan12,
Ndrg4, Atrnl1, Ntng2, Gipc2, Galr2, Ube2z, Exoc7, Drosha, Cog8, Adamts19, Bcar3, Gapdh, Ces1h, Axdnd1, Fan1, Lsm12, Pip4k2a, Rnf146, Cyp26b1, Tmtc1, Sptan1, Poln, Oga, Gtf2e1, Herc2,
Ahrr, Ext1, Plekhf1, Gcfc2, Ssb, Calm3, Mcm8, Zfp655, Cyb5r1, Cgnl1, Hes2, Atp23, Hdac10, Nat2, Gpr68, Usp24, Prkcsh, Rad51ap1, Map2k6, Phlpp1, Il3, Stk11, Nlk, Ildr1, Klhdc8a,
Smim20, Inava, Etnppl, Gpr18, Adamtsl3, Spats1, 4930583I09Rik, Syncrip, Arsj, Bloc1s3, Dhx38, 4930555F03Rik, Miga1, Map4k4, Rftn1, Fnbp4, Cacnb2, Uckl1, Ppil1, Acta2, Gsn, Ifitm3, Polr2l, Aar2, Cyp4v3,
Tle1, Pum1, Tyw3, Tgds, Ppil3, Ccdc146, Krtap1-3, Cdc45, Mrpl54, Spock1, Jak3, Ap5b1, Slc35d2, Acad9, Flywch2, Ctcfl, Slc38a2, Sin3b, Abitram, Ptch1, Pacs2, Rab18, Scart2, Atox1, Tagap,
Nkx2-4, Rhno1, Cnn2, Psmd6, Myo1c, Csrp3, Hapln2, Zfp866, Gdf10, Stk38, Dydc1, Ahdc1, Ttc5, Huwe1, Acsm3, Bak1, Slc30a5, Rnaset2a, Ptp4a3, Map1lc3a, Gstm1, Tecr, Znhit6, Rps15, Cflar,
Cpm, Stac3, Rgsl1, Ssr3, Kdm2b, Ttll9, Ece2, Knstrn, Pole2, Kmo, Sox17, Erln, Apobr, Hcrt, Rspry1, Tada2b, Gcc2, Hk1, Lrrc74b, Bcl2l12, Plcb4, Farsa, Maml1, Gstm7, Vamp1,
Ddrgk1, Selenok, Snn, Prkci, Or8b57, Ddx21, Hat1, Psmd5, Cfap61, Cdc14a, Erich4, Prkar2b, Adm2, Zscan21, Pear1, Tchp, Atg2b, Nup43, Tom1l2, Gm21992, Clint1, Inpp5a, Cyp27a1, Pvalb, Extl3,
1700001K19Rik, Baz1a, Scamp4, Gjc1, Cmc1, Pde11a, Maob, Dhcr7, Prpf6, Dnah11, Ift74, Loxl4, A330070K13Rik, Erich2, Twsg1, Aif1, Baiap2l1, Col27a1, Pag1, Ncoa2, Got1, Toporsl, Csf2ra, Rpl30, Fmc1,
Nsun6, Fhip2b, Jup, Kcnd2, Dpy19l1, Dennd6a, Brf2, Tbcc, Actr1b, 4930518I15Rik, Caly, Adamts1, Icmt, Ndufc2, Pmp22, Tmsb10, Kcnj9, Raf1, Ankrd65, Trim27, Myg1, St7l, Mall, Aqp5, Ptpn3,
Ankle2, Itpr2, Tent5a, Brpf3, Tiam1, Ywhab, Sec11a, Gorab, Ndufs5, H2-T13, Chac2, Eml1, Chd1, Tmem8b, L3mbtl1, Cnnm4, Bnip2, Txlna, Radil, Qng1, Obscn, Ighmbp2, Dlat, Itga11, Mrgbp,
Gtpbp3, Nme6, Tg, Ppp2r1a, Samd8, Bmper, Map4k3, Eef1a2, Dbil5, Gtf3c1, Slc25a34, Podxl2, Slc29a2, Arf2, Ndufv2, Smarca4, Tcim, Galk1, Abcb6, Reep2, Nfyb, Zscan29, Znrd2, Cd9, Zbtb26,
Cntln, Tcea2, Acadsb, Rnf7, Dyrk1a, Ano7, Entr1, Fastkd5, Tectb, Noc2l, Snx27, Plcd1, Zfp341, Ncmap, Mgrn1, Ebf1, Cimip5, Glrb, Fabp6, Prss27, Fndc5, Nt5dc1, Etf1, Dut, Ccng1,
Alms1, Mefv, Taok2, Nudt6, Crygd, Btc, Tirap, Blnk, Mrpl3, Ceacam3, Fas, Pofut2, Ly96, Mitd1, Lrp10, Zfp612, Inip, Bag6, Htr5a, Nudcd1, Cd2ap, Fam107a, Klhl28, Gm3411, Exosc2,
Fkbp2, Zfp974, Grk5, Gm28047, Smad3, Usf3, Pprc1, Eif2b2, Cox8a, Ctxn2, Rwdd2b, Cep170, Pkd2l2, Rrad, Myzap, Lpin2, Foxn4, Eif4e2, Nedd4l, Mkks, Smarcd2, AI606181, Lclat1, Pitpnm3, Stx12,
Pdxp, Atp6v0e, Auh, Dcaf17, Tspan14, Osgin2, Zfp219, Zfp536, Gab1, Fam204a, Ero1a, Rps8, Letm1, Depdc1b, Gm4707, Pramel23, Kcng4, Rpp14, Kif1b, Hs3st3a1, Fyb1, Inmt, Nol12, Xrcc2, H2ac6,
Sh3glb2, Glmn, Tmem165, Zfp839, Arhgap30, Mxi1, Btd, Pycr3, Crlf1, Slc3a2, Tpra1, Osbpl3, Mga, Plekha3, Tbl3, Scp2, Atp5mj, Arl15, Krt81, Pitpnb, Ccdc68, Pcnx4, Cd47, Cdc50b, Pdp2,
Trim8, Rgs8, Gpx4, Apbb2, Wdr83, Arhgef12, Kif3b, Tomm7, Ift20, Gm5113, Cyp2t4, Ptprcap, Pnn, Pnisr, Ccdc47, Ctnnbl1, Pole4, Fiz1, Brd3, Ranbp6, Riox2, Homez, Nrip1, Ldhd, Il19,
Otoa, Gprc5a, Bicd2, Ttbk2, Grk2, Ube2d2b, Kif13a, Gcm2, Retreg3, Dcxr, Prkcq, Bmp5, Tmem248, Atxn7, Ccng2, Fbxw27, Muc6, Dusp11, Adgrf1, Zfp821, Nol4l, Plac1, Cldn18, Fetub, Ttc7b,
Ramp1, Mill2, Naglu, Tk2, Mrpl39, Kcnk16, Tyrobp, Txnip, Slc39a6, Dnmt3a, Arhgef10, Stat5a, 2310009B15Rik, Bcl9, 8030474K03Rik, Gdpd3, Zfp595, Cnst, Gas7, Zfp777, Atp13a2, Ufsp2, Ramac, Ankzf1, Map4,
Tial1, Plk2, Nsun5, Cyren, Myrip, Kmt5c, A930004D18Rik, Eif4a3, Syce1l, Gjb2, Rxylt1, Sf3b2, Akt3, Jaml, Fbxo30, Rnpep, Pitx3, Rsph14, Zbtb42, Dio3, Abhd14b, Ptov1, Myo1h, Tsc22d3, C2cd2l,
Cybb, Zbtb21, Styk1, Rfesd, Espn, Dlec1, Eif2d, Exoc2, Msc, Parp6, Mndal, Or6b13, Col13a1, Esam, Akr1b8, Btg1c, Krt13, Zgrf1, Gatad2b, Rbm15b, Ak8, Cdkl2, Ier3ip1, Vash1, Cd19,
Palb2, Mycbp, Slc38a8, Dipk2a, Garin4, Zmym5, Hsdl2, Zmat4, Ctr9, Gm9958, Hdac11, Sdhaf3, Vim, Htatsf1, Cfi, Fbxo40, BC106179, Xkr4, Naxe, S100a3, Fkrp, Ptk2, Dusp28, Dexi, Calml4,
Nup205, Prox2, Rab44, Snx32, Mctp1, Ift46, Irf3, Fbxo45, Gcc1, Uaca, Tmed7, Cstb, Mx2, Pon3, Ccdc22, Lifr, Ints10, Anks1, Wdr76, Scara3, Lcn8, Vsig10, Cyp20a1, Slc4a11, Or5p62,
Tnfaip8l3, Coro1a, Zfp326, Ltbp2, Kcns1, Adam18, Plekhg5, Ago1, Nipsnap3b, Obi1, Mtif2, Rint1, Cysrt1, Gnpda2, Sertad2, Fcgrt, Cdc42bpb, Slc12a4, Anapc13, Dennd5b, Alg3, Ilf2, Ubn2, Pold2, Zfp451,
Chp2, Cd300e, Stag1, Cdh1, Hmgcl, Dgka, Tmem121, Bri3bp, Gbp4, B4galnt2, Kantr, Trav2, Dusp18, Fadd, Slc28a3, Kcnk15, Stard13, Rbfox3, Numbl, Prpf40b, Wdr47, Pik3r5, Smim12, Speg, Npcd,
Lrch1, Fkbp3, Hivep3, Lrig1, Gm4792, Usp5, Mrrf, Zfand2a, Hinfp, Mpped1, Micos13, Emilin2, Klf2, Tbx4, Insl6, Rpl15, Mid1, Got1l1, Tprn, Muc1, Pi4k2b, Rmdn3, Tbc1d17, Slc44a1, Keap1,
Rbm5, Or51a6, Eif4ebp1, Commd5, Tgfbr1, Lmf1, Ehd3, Kif18b, Efnb3, Rbak, Chchd1, Epdr1, Msh4, Dhrs3, Rars1, Nt5c3b, Kalrn, Hyou1, Pnck, Gtf3c6, Phf21a, Mcat, Or6f2, Nsg1, Zfp3,
2310022A10Rik, Pitx2, Stam, Plekhm3, Tas1r1, Msrb2, Hs3st5, Vrtn, Banp, Katnb1, Itpka, Sfmbt1, Psme2, Abce1, Sec61a1, Pgap1, Inka2, Stab1, Raet1d, Rbm14, Yeats4, Ppp1cc, Smtn, Zc3h12b, Galk2,
Orc1, Ube2i, Trub2, Kcnn4, Plac8, Tnfrsf9, Ttll12, Wnk1, Fbxo9, Kdelr2, Fhad1, Akt2, Ivd, Nfat5, D930020B18Rik, Icam1, Or2ag19, Epha6, Tet3, Ccnc, Cct7, Smurf2, Fez1, Igbp1b, Rilp,
Pkm, Tmem44, Slc26a6, Krt32, Efhd2, 9530068E07Rik, Epc1, Ptprz1, Shisa4, Plbd1, Rbbp8, Znhit2, Rem1, Slc16a9, Sh3gl1, Gdi2, Rcan1, Mypop, Aurkaip1, Chfr, Elovl1, Prph, Map3k20, Pcp2, Aadacl3,
Angptl3, Ttyh1, Tm9sf3, Aff2, Lrch4, Zfp560, Sod1, Pcyt2, Gm10720, Rhobtb2, Isoc2a, Sctr, Slc35b1, Wnt10a, Cdkn2d, Nle1, Surf4, Cmc2, 1700020L13Rik, Xpnpep1, Foxj1, Nedd8, Spaca3, Megf10, Aasdh,
Zfp747, Calcrl, Trpc6, Dis3l, Tex54, Slc6a11, Awat2, Lypd10, Nubpl, Sspo, Sec23a, Rap2c, Or4d2, Gm26596, Dtx3l, Eif3c, Ift56, Ampd3, Nampt, S100a1, Gabra2, Itgbl1, Nfic, Trpm6, Sec14l1,
Clybl, Zfp267, Hrc, Pola2, Spdl1, Dcaf1, Rmdn1, Tecpr1, Chrnb1, Kremen2, Orc6, Txnl1, Caprin1, Ank, Copb1, Ndufb10, Prdm10, Samd5, Fam98a, Zdhhc9, Ncf2, Rasgef1a, Dnajc25, Zc3h15, Ddias,
Tmem43, Rhbdl3, Txndc16, 1700034E13Rik, Tcf25, 9430069I07Rik, Prox1, Oas1h, Pramel1, Capn7, Ephb4, Rnf123, Dck, Acr, Mrps23, Serpinf1, Klhl2, Ermard, Gspt1, Tekt1, Irgm1, Pomt1, Dgki, Angpt2, Aifm1,
Trim17, Timp3, Tgm1, Megf6, Prdm11, Anxa3, Npepl1, Prpf8, Grik1, H2ac20, Tspyl3, S100a11, Fars2, Slc35e2, Ftcd, Nupr1, Zfp513, Trp53i13, Pyroxd2, Wasf1, Rfx7, Cfap300, A130057D12Rik, Rmc1, Zdbf2,
Hoxd1, Tcf3, Ccdc86, Il13, Ccna1, H3-3a, Krt28, Zfp93, Ccl4, Eef1a1, Zfand1, Nedd4, Mrnip, Kmt2e, Cdca7, Lmod1, Bod1, Dnajc24, Magi1, Unc79, Adk, Dnpep, Zic3, Krtcap2, Scn8a,
Scyl2, Rps14, Paip2, Hic1, Cnga1, Slc16a14, Gm6658, Rhobtb1, Krt18, Chpt1, Mal2, Il7r, Xpr1, Msh5, Xtbd1, Tmem208, Relch, Ppa2, Snap47, Gm7276, Nox4, Cenpl, Spata3, Adad1, Strbp,
Krtap12-21, Zdhhc8, Esf1, Shld2, Kcnj4, Acsbg1, Nipsnap1, Rnf111, Pdgfc, Ms4a3, Camp, Krtap11-1, Fzd5, Hamp, Gpd1l, St8sia4, Psmc1, C1rb, Hagh, Swi5, Pias2, Ceacam5, Serping1, Dusp5, Orc5,
Rcor3, Cyp4f14, Mnmip1, Fuca1, Tnfrsf23, Prkd2, Cd72, Plod1, Mlx, Wwox, Tmco4, Mmp25, Scn1b, Med6, Ifit1bl1, Smpdl3b, Tecrl, Urb2, Ppia, Tns1, Rsph9, Syde2, Gm12830, Psma6, Fev,
Slc4a1ap, Proc, Sgms2, Mto1, St3gal6, Gchfr, Plin5, Pld6, Ssbp3, E130116L18Rik, Mtdh, Dusp3, Abcc5
